cell junction maintenance
Rattus norvegicus, Gene Ontology annotations

The organization process that preserves a cell junction in a stable functional or structural state. A cell junction is a specialized region of connection between two cells or between a cell and the extracellular matrix.

Identifier: GO:0034331
Parent terms: is a cell junction organization; is a cellular component maintenance
Child terms with annotated genes: cell-cell junction maintenance (26); maintenance of synapse structure (57)
Aspect: biological process
Evidence codes: IEA electronic annotation; ISO sequence orthology

Genes annotated directly (2):
- Cldn1 (claudin 1): involved in, IEA; ISO
- Cldn3 (claudin 3): involved in, IEA; ISO

Further genes annotated to more specific terms (82):
- Itgb1 (integrin subunit beta 1)
- Dlgap1 (DLG associated protein 1)
- Rims1 (regulating synaptic membrane exocytosis 1)
- Shroom2 (shroom family member 2)
- Pkp1 (plakophilin 1)
- Dipk1c (divergent protein kinase domain 1C)
- Shank1 (SH3 and multiple ankyrin repeat domains 1)
- Rims3 (regulating synaptic membrane exocytosis 3)
- Rapsn (receptor-associated protein of the synapse)
- Dlg1 (discs large MAGUK scaffold protein 1)
- Dgkz (diacylglycerol kinase zeta)
- Pard6a (par-6 family cell polarity regulator alpha)
- Cbln3 (cerebellin 3 precursor)
- Inava (innate immunity activator)
- Ophn1 (oligophrenin 1)
- Lypd10l1 (Ly6/PLAUR domain containing 10 like 1)
- Mpz (myelin protein zero)
- Cbln1 (cerebellin 1 precursor)
- Fermt2 (FERM domain containing kindlin 2)
- Prickle2 (prickle planar cell polarity protein 2)
- C1ql3 (complement C1q like 3)
- Sort1 (sortilin 1)
- Cbln4 (cerebellin 4 precursor)
- Psd (pleckstrin and Sec7 domain containing)
- Sdf4 (stromal cell derived factor 4)
- Csf1r (colony stimulating factor 1 receptor)
- Erc1 (ELKS/RAB6-interacting/CAST family member 1)
- Dlg4 (discs large MAGUK scaffold protein 4)
- F2rl1 (F2R like trypsin receptor 1)
- Plekha7 (pleckstrin homology domain containing A7)
- Syngap1 (synaptic Ras GTPase activating protein 1)
- Rab3a (RAB3A, member RAS oncogene family)
- Ppfia2 (PPFI scaffold protein A2)
- Kifc3 (kinesin family member C3)
- Magi2 (membrane associated guanylate kinase, WW and PDZ domain containing 2)
- Adgrl3 (adhesion G protein-coupled receptor L3)
- Tjp1 (tight junction protein 1)
- Shank3 (SH3 and multiple ankyrin repeat domains 3)
- Tanc2 (tetratricopeptide repeat, ankyrin repeat and coiled-coil containing 2)
- Appl1 (adaptor protein, phosphotyrosine interacting with PH domain and leucine zipper 1)
- Dlg3 (discs large MAGUK scaffold protein 3)
- Prickle1 (prickle planar cell polarity protein 1)
- L1cam (L1 cell adhesion molecule)
- Cd177 (CD177 molecule)
- Mpp2 (MAGUK p55 scaffold protein 2)
- Nlgn1 (neuroligin 1)
- Mtss1 (MTSS I-BAR domain containing 1)
- F2r (coagulation factor II (thrombin) receptor)
- Grn (granulin precursor)
- Git1 (GIT ArfGAP 1)
- Erc2 (ELKS/RAB6-interacting/CAST family member 2)
- Shank2 (SH3 and multiple ankyrin repeat domains 2)
- Cntnap2 (contactin associated protein 2)
- Camsap3 (calmodulin regulated spectrin-associated protein family, member 3)
- Whrn (whirlin)
- Adgrb3 (adhesion G protein-coupled receptor B3)
- Arf6 (ARF GTPase 6)
- Cntnap1 (contactin associated protein 1)
- Cbln2 (cerebellin 2 precursor)
- Rimbp2 (RIMS binding protein 2)
- Pkp2 (plakophilin 2)
- Plxna4 (plexin A4)
- Pclo (piccolo (presynaptic cytomatrix protein))
- C1ql2 (complement C1q like 2)
- C1ql4 (complement C1q like 4)
- Ctnnd2 (catenin delta 2)
- Epb41l3 (erythrocyte membrane protein band 4.1-like 3)
- Rims2 (regulating synaptic membrane exocytosis 2)
- Hspa8 (heat shock protein family A (Hsp70) member 8)
- Itgb3 (integrin subunit beta 3)
- Dsp (desmoplakin)
- Dlg2 (discs large MAGUK scaffold protein 2)
- Dsc1 (desmocollin 1)
- Bsn (bassoon (presynaptic cytomatrix protein))
- Sema3a (semaphorin 3A)
- Kirrel1 (kirre like nephrin family adhesion molecule 1)
- Afdn (afadin, adherens junction formation factor)
- Prtn3 (proteinase 3)
- C1ql1 (complement C1q like 1)
- Ctbp2 (C-terminal binding protein 2)
- Cadm1 (cell adhesion molecule 1)
- Csmd2 (CUB and Sushi multiple domains 2)
